Organism: Rattus norvegicus
Source: Gene Ontology annotations
Aspect: cellular component
Evidence codes: IBA biological aspect of ancestor; IDA direct assay; IEA electronic annotation; ISO sequence orthology; ISS sequence or structural similarity

Genes annotated directly (4):
- Tp53 (tumor protein p53): part of, IDA (part of brain) PMID:10329733
- Gtf2f2 (general transcription factor IIF subunit 2): part of, IEA
- Cebpa (CCAAT/enhancer binding protein alpha): part of, IEA
- Trim28 (tripartite motif-containing 28): part of, ISS; IBA; IEA; ISO

Genes annotated directly: part of, ISO (65):
- Anxa2 (annexin A2)
- Arnt (aryl hydrocarbon receptor nuclear translocator)
- Atf2 (activating transcription factor 2)
- Atf5 (activating transcription factor 5)
- Atf6 (activating transcription factor 6)
- Bach1 (BACH transcriptional regulator 1)
- Bach2 (BACH transcriptional regulator 2)
- Batf2 (basic leucine zipper ATF-like transcription factor 2)
- Batf3 (basic leucine zipper ATF-like transcription factor 3)
- Carm1 (coactivator-associated arginine methyltransferase 1)
- Cbx3 (chromobox 3)
- Cebpd (CCAAT/enhancer binding protein delta)
- Cebpg (CCAAT/enhancer binding protein gamma)
- Crebbp (CREB binding lysine acetyltransferase)
- Ctnnb1 (catenin beta 1)
- Ddit3 (DNA-damage inducible transcript 3)
- Deaf1 (DEAF1 transcription factor)
- Dr1 (down-regulator of transcription 1)
- Epas1 (endothelial PAS domain protein 1)
- Fosl1 (FOS like 1, AP-1 transcription factor subunit)
- Fosl2 (FOS like 2, AP-1 transcription factor subunit)
- Hif1a (hypoxia inducible factor 1 subunit alpha)
- Hipk2 (homeodomain interacting protein kinase 2)
- Hlf (HLF transcription factor, PAR bZIP family member)
- Hltf (helicase-like transcription factor)
- Hmga1 (high mobility group AT-hook 1)
- Hnrnpab (heterogeneous nuclear ribonucleoprotein A/B)
- Hnrnpu (heterogeneous nuclear ribonucleoprotein U)
- Hoxb9 (homeo box B9)
- Hyal2 (hyaluronidase 2)
- Jdp2 (Jun dimerization protein 2)
- Jun (Jun proto-oncogene, AP-1 transcription factor subunit)
- Junb (JunB proto-oncogene, AP-1 transcription factor subunit)
- Lef1 (lymphoid enhancer binding factor 1)
- Lmo4 (LIM domain only 4)
- Maf (MAF bZIP transcription factor)
- Maff (MAF bZIP transcription factor F)
- Mafg (MAF bZIP transcription factor G)
- Mxd3 (Max dimerization protein 3)
- Mxd4 (Max dimerization protein 4)
- Mxi1 (MAX interactor 1, dimerization protein)
- Myb (MYB proto-oncogene, transcription factor)
- Ncoa2 (nuclear receptor coactivator 2)
- Ncoa3 (nuclear receptor coactivator 3)
- Neurod1 (neuronal differentiation 1)
- Nfe2 (nuclear factor, erythroid 2)
- Nfe2l1 (NFE2 like bZIP transcription factor 1)
- Nfil3 (nuclear factor, interleukin 3 regulated)
- Nfya (nuclear transcription factor Y subunit alpha)
- Nfyb (nuclear transcription factor Y subunit beta)
- Nkx2-5 (NK2 homeobox 5)
- Pspc1 (paraspeckle component 1)
- Rab24 (RAB24, member RAS oncogene family)
- Rfx5 (regulatory factor X5)
- S100a10 (S100 calcium binding protein A10)
- Sfpq (splicing factor proline and glutamine rich)
- Stat1 (signal transducer and activator of transcription 1)
- Stat4 (signal transducer and activator of transcription 4)
- Tbp (TATA box binding protein)
- Tcf3 (transcription factor 3)
- Tfdp1 (transcription factor Dp-1)
- Tfdp2 (transcription factor Dp-2)
- Vdr (vitamin D receptor)
- Wwox (WW domain-containing oxidoreductase)
- Xbp1 (X-box binding protein 1)

Genes annotated directly: part of, IEA; ISO (34):
- Adnp (activity-dependent neuroprotector homeobox)
- Atf1 (activating transcription factor 1)
- Atf3 (activating transcription factor 3)
- Atf4 (activating transcription factor 4)
- Atf6b (activating transcription factor 6 beta)
- Atf7 (activating transcription factor 7)
- Batf (basic leucine zipper ATF-like transcription factor)
- Cebpb (CCAAT/enhancer binding protein beta)
- Cebpe (CCAAT/enhancer binding protein epsilon)
- Chd4 (chromodomain helicase DNA binding protein 4)
- Creb1 (cAMP responsive element binding protein 1)
- Creb3 (cAMP responsive element binding protein 3)
- Crebzf (CREB/ATF bZIP transcription factor)
- Dbp (D-box binding PAR bZIP transcription factor)
- Drap1 (Dr1 associated protein 1)
- E2f1 (E2F transcription factor 1)
- Fos (Fos proto-oncogene, AP-1 transcription factor subunit)
- Gata4 (GATA binding protein 4)
- Gtf2b (general transcription factor IIB)
- Hand1 (heart and neural crest derivatives expressed 1)
- Jund (JunD proto-oncogene, AP-1 transcription factor subunit)
- Ldb1 (LIM domain binding 1)
- Mafb (MAF bZIP transcription factor B)
- Ncoa1 (nuclear receptor coactivator 1)
- Nfe2l2 (NFE2 like bZIP transcription factor 2)
- Nfe2l3 (NFE2 like bZIP transcription factor 3)
- Nfyc (nuclear transcription factor Y subunit gamma)
- Nono (non-POU domain containing, octamer-binding)
- Pbx1 (PBX homeobox 1)
- Rfxank (regulatory factor X-associated ankyrin-containing protein)
- Rfxap (regulatory factor X-associated protein)
- Smad4 (SMAD family member 4)
- Tcf12 (transcription factor 12)
- Tcf15 (transcription factor 15)

Genes annotated directly: part of, IBA (30):
Ankrd17, Anks6, Ascl1, Ascl2, E2f5, E2f7, E2f8, Myf5, Myf6, Myod1, Myog, Nr1h4, Nr1h5, Pou1f1, Pou2f3, Pou3f1, Pou3f2, Pou3f3, Pou3f4, Pou4f2, Pou4f3, Pou5f2, Pou6f1, Pou6f2, Ppara,
Rarb, Rarg, Rxrg, Stat5a, Stat5b

Genes annotated directly: part of, IBA; ISO (12):
- E2f3 (E2F transcription factor 3)
- Max (MYC associated transcriptional regulator X)
- Nr1h3 (nuclear receptor subfamily 1, group H, member 3)
- Nr5a2 (nuclear receptor subfamily 5, group A, member 2)
- Pou2f1 (POU class 2 homeobox 1)
- Pou4f1 (POU class 4 homeobox 1)
- Pparg (peroxisome proliferator-activated receptor gamma)
- Rxra (retinoid X receptor alpha)
- Rxrb (retinoid X receptor beta)
- Stat6 (signal transducer and activator of transcription 6)
- Thra (thyroid hormone receptor alpha)
- Thrb (thyroid hormone receptor beta)

Genes annotated directly: part of, IBA; IEA; ISO (9):
Nr5a1, Stat3, Pou2af1, E2f2, Nr1h2, Rara, Ascl5, E2f4, E2f6

Further genes annotated to more specific terms (113):
Smad3, Kat2a, Gtf2h4, Runx2, Taf8l1, Gemin5, Med28, Bcl9, Rbpj, Cdk7, Med23, ENSRNOG00000064241, Myc, Taf11l1, Cbfb, Runx3, Runx1, Slc25a2, Med9, Nfatc2, Med19, Taf5, Gtf2h2, Tle1, Smad5,
Taf9, Med10, Taf10, Taf4, Med8, Gtf2a2, Taf11, Med11, Cebpz, Smad2, Gtf2e1, LOC103694537, Stat2, Tead1, Taf2, Med31, Taf12, Clock, Smad9, Ing2, Taf13, Rb1, Ercc3, Med24, Med15,
Taf5l1, Gtf2h3, ENSRNOG00000068380, Mnat1, Taf8, Irf9, Trrap, LOC120103497, Gtf2f1, Bmal2, Med22, Tcf7l2, Tle3, Tcf4, Gtf2a1l, Med25, Notch1, Crem, Foxh1, Ercc2, Gtf2a1, Taf7, Gtf2e2, Taf4b, Taf3,
Tada3, Tle4, Smad1, Med20, Med16, Supt3h, Pygo2, Tbpl1, Med27, Mycn, Pasd1, Taf6l, Maml1, Yap1, Taf1, Med30, Tead2, Taf6, Med18, Med4, Smad7, Med21, Gtf2h5, Med7, Bmal1,
Ccnh, Taf9b, Taf7l, Tcea1, Bcl9l, Pygo1, Med17, Med26, Med6, Smad6, Med14, Med1, Gtf2h1

GO term: RNA polymerase II transcription regulator complex
A transcription factor complex that acts at a regulatory region of a gene transcribed by RNA polymerase II.
Identifier: GO:0090575
Parent terms: is a transcription regulator complex; is a nuclear protein-containing complex
Child terms with annotated genes: transcription factor TFIIH core complex (11); transcription factor TFIID complex (35); transcription factor TFIIA complex (6); transcription factor TFIIE complex (2); transcription factor TFIIF complex (2); transcription factor TFIIH holo complex (12); core-binding factor complex (4); CCAAT-binding factor complex (6); activin responsive factor complex (3); transcription factor TFTC complex (15); SMN-Gemin2 complex (1); Rb-E2F complex (3); transcription factor AP-1 complex (6); CHOP-C/EBP complex (3); ISGF3 complex (4); core mediator complex (26); transcription factor TFIIK complex (3); heteromeric SMAD protein complex (8); Myc-Max complex (3); TEAD-YAP complex (3); CSL-Notch-Mastermind transcription factor complex (3); CLOCK-BMAL transcription complex (4); ATF4-CREB1 transcription factor complex (4); ATF1-ATF4 transcription factor complex (2); CHOP-ATF4 complex (2); C/EBP complex (2); Nkx-2.5 complex (1); beta-catenin-TCF complex (12)
